Organism: Rattus norvegicus
Source: miRDB v6.0
Method: targets predicted by MirTarget, scored from 50 to 100; a score above 80 is most likely real

Predicted targets, score 80 to 90 (16):
Rusf1, Ahsp, P2rx7, Ankrd33b, Sacm1l, Irak1, Szrd1, Reg3g, Hspbp1, Pole3, Gypc, Necab3, Anks6, Lrrc41, Zfp385a, Shisa7

Predicted targets, score 90 to 100 (5):
- Shtn1 (shootin 1)
- Bak1 (BCL2-antagonist/killer 1)
- Aldh1a2 (aldehyde dehydrogenase 1 family, member A2)
- Igfbp2 (insulin-like growth factor binding protein 2)
- Syn1 (synapsin I)

microRNA: rno-miR-409b
